UTP23 (Homo sapiens): relations recorded in curated interaction databases

UTP23 interacts with ANKHD1 (BioGRID) [PMID 33961781]; ANKRD17 (BioGRID) [PMID 33961781]; AP3B1 (BioGRID) [PMID 33961781]; AP3M1 (BioGRID) [PMID 33961781]; APP (BioGRID) [PMID 21244100, 21832049]; BAZ1B (BioGRID) [PMID 33961781]; BRD2 (BioGRID) [PMID 33961781]; BRIX1 (BioGRID) [PMID 33961781]; CBX6 (BioGRID) [PMID 33961781]; CEBPZ (BioGRID) [PMID 33961781]; CMSS1 (BioGRID) [PMID 33961781]; CTCF (BioGRID) [PMID 33961781]; CUL7 (BioGRID) [PMID 33961781]; CYSRT1 (IntAct/BioGRID) [PMID 32296183]; DAXX (BioGRID) [PMID 33961781]; DDX18 (BioGRID) [PMID 33961781]; DDX27 (BioGRID) [PMID 33961781]; DDX52 (BioGRID) [PMID 28082392]; DDX55 (BioGRID) [PMID 33961781]; DGCR8 (IntAct/BioGRID) [PMID 28514442]; DHX9 (BioGRID) [PMID 33961781]; DKC1 (BioGRID) [PMID 33961781]; ESR1 (IntAct/BioGRID) [PMID 31527615]; ESR2 (BioGRID) [PMID 29509190]; FARS2 (BioGRID) [PMID 33961781].
UTP23 interacts with FBXW8 (BioGRID) [PMID 33961781]; FCF1 (BioGRID) [PMID 28082392]; FGFBP1 (BioGRID) [PMID 33961781]; FTSJ3 (BioGRID) [PMID 33961781]; GADD45GIP1 (BioGRID) [PMID 33961781]; GLE1 (BioGRID) [PMID 33961781]; GLYR1 (BioGRID) [PMID 33961781]; GOLGA2 (IntAct/BioGRID) [PMID 32296183]; GPATCH4 (IntAct/BioGRID) [PMID 28514442]; GRN (IntAct/BioGRID) [PMID 32296183]; GTPBP4 (BioGRID) [PMID 33961781]; H1-1 (IntAct/BioGRID) [PMID 26186194, 28514442, 33961781]; H1-2 (BioGRID) [PMID 33961781]; H1-3 (BioGRID) [PMID 33961781]; H1-4 (BioGRID) [PMID 33961781]; H1-5 (BioGRID) [PMID 33961781]; H1-6 (IntAct/BioGRID) [PMID 28514442]; H2AC21 (BioGRID) [PMID 33961781]; H2AC4 (BioGRID) [PMID 33961781]; H2AC8 (BioGRID) [PMID 33961781]; HIF1A (IntAct/BioGRID) [PMID 26496610]; HNF4A (BIND) [PMID 14988562]; HNRNPU (IntAct/BioGRID) [PMID 26496610]; HP1BP3 (BioGRID) [PMID 33961781]; HUWE1 (IntAct/BioGRID) [PMID 26496610].
UTP23 interacts with KIF22 (IntAct/BioGRID) [PMID 26496610]; KRI1 (BioGRID) [PMID 33961781]; KRR1 (BioGRID) [PMID 33961781]; KRT31 (IntAct/BioGRID) [PMID 25416956]; KRT34 (IntAct/BioGRID) [PMID 32296183]; KRT38 (IntAct/BioGRID) [PMID 32296183]; KRT40 (IntAct/BioGRID) [PMID 25416956]; KRTAP1-3 (IntAct/BioGRID) [PMID 32296183]; KRTAP10-3 (BioGRID) [PMID 25416956]; KRTAP10-5 (IntAct/BioGRID) [PMID 25416956]; KRTAP10-8 (IntAct/BioGRID) [PMID 25416956, 32296183]; KRTAP10-9 (IntAct/BioGRID) [PMID 25416956]; KRTAP12-3 (IntAct/BioGRID) [PMID 32296183]; LARP7 (BioGRID) [PMID 33961781]; LIN28B (BioGRID) [PMID 33961781]; LYAR (BioGRID) [PMID 33961781]; MAGEB2 (BioGRID) [PMID 33961781]; MAK16 (BioGRID) [PMID 33961781]; MECP2 (BioGRID) [PMID 33961781]; MEOX2 (BioGRID) [PMID 32296183]; MEPCE (BioGRID) [PMID 33961781]; MID2 (IntAct/BioGRID) [PMID 25416956]; MPHOSPH8 (IntAct/BioGRID) [PMID 26496610]; MRPL28 (BioGRID) [PMID 33961781]; MRPL45 (BioGRID) [PMID 33961781].
UTP23 interacts with MRPS18C (BioGRID) [PMID 33961781]; MRPS28 (BioGRID) [PMID 33961781]; MRPS30 (BioGRID) [PMID 33961781]; MRPS7 (BioGRID) [PMID 33961781]; MTERF3 (BioGRID) [PMID 33961781]; MYC (BioGRID) [PMID 35013218]; MYCN (BioGRID) [PMID 35013218]; NBPF19 (BioGRID) [PMID 32296183]; NCL (BioGRID) [PMID 33961781]; NFKBID (IntAct/BioGRID) [PMID 32296183]; NHP2 (BioGRID) [PMID 28082392]; NMNAT1 (BioGRID) [PMID 33961781]; NOP2 (BioGRID) [PMID 33961781]; NOTCH2NLA (IntAct/BioGRID) [PMID 25416956, 32296183]; NOTCH2NLC (IntAct) [PMID 32296183]; NR2C2 (BioGRID) [PMID 30463901]; NSA2 (BioGRID) [PMID 33961781]; NSD2 (BioGRID) [PMID 33961781]; PAK1IP1 (BioGRID) [PMID 33961781]; PDE9A (IntAct/BioGRID) [PMID 25416956]; PDGFB (IntAct/BioGRID) [PMID 28514442]; PPAN (BioGRID) [PMID 33961781]; PRKRA (BioGRID) [PMID 33961781]; PRR11 (IntAct/BioGRID) [PMID 26186194, 28514442, 33961781]; PRR3 (BioGRID) [PMID 33961781].
UTP23 interacts with PTCD1 (BioGRID) [PMID 33961781]; PUM3 (BioGRID) [PMID 33961781]; PURB (BioGRID) [PMID 33961781]; PURG (BioGRID) [PMID 33961781]; RBM19 (BioGRID) [PMID 33961781]; RBM28 (BioGRID) [PMID 33961781]; RBM34 (BioGRID) [PMID 33961781]; RBM4 (IntAct/BioGRID) [PMID 28514442]; REXO4 (BioGRID) [PMID 33961781]; RHOB (BioGRID) [PMID 34079125]; RPL10 (IntAct/BioGRID) [PMID 26496610]; RPL11 (BioGRID) [PMID 33961781]; RPL13 (BioGRID) [PMID 33961781]; RPL13A (BioGRID) [PMID 33961781]; RPL18 (BioGRID) [PMID 33961781]; RPL19 (BioGRID) [PMID 33961781]; RPL26L1 (BioGRID) [PMID 33961781]; RPL3 (BioGRID) [PMID 33961781]; RPL31 (BioGRID) [PMID 33961781]; RPL35 (BioGRID) [PMID 33961781]; RPL36AL (BioGRID) [PMID 33961781]; RPL37A (IntAct/BioGRID) [PMID 28514442, 33961781]; RPL4 (BioGRID) [PMID 33961781]; RPL6 (BioGRID) [PMID 33961781]; RPL7 (IntAct/BioGRID) [PMID 28514442, 33961781].
UTP23 interacts with RPL8 (BioGRID) [PMID 33961781]; RPLP0 (BioGRID) [PMID 33961781]; RPLP2 (BioGRID) [PMID 33961781]; RPS10 (BioGRID) [PMID 33961781]; RPS13 (BioGRID) [PMID 33961781]; RPS19 (BioGRID) [PMID 33961781]; RPS2 (IntAct/BioGRID) [PMID 26186194, 28514442]; RPS28 (BioGRID) [PMID 33961781]; RPS3A (BioGRID) [PMID 33961781]; RPS5 (BioGRID) [PMID 33961781]; RPS6 (IntAct/BioGRID) [PMID 29568061]; RPS8 (BioGRID) [PMID 33961781]; RPSA (IntAct/BioGRID) [PMID 26186194, 28514442, 33961781]; RPSA2 (BioGRID) [PMID 33961781]; RRP7A (BioGRID) [PMID 28082392]; RRP8 (BioGRID) [PMID 33961781]; RRP9 (BioGRID) [PMID 33961781]; RRS1 (BioGRID) [PMID 26344197]; RSL1D1 (BioGRID) [PMID 33961781]; SET (BioGRID) [PMID 33961781]; SF3B1 (BioGRID) [PMID 33961781]; SF3B2 (BioGRID) [PMID 33961781]; SHMT2 (BioGRID) [PMID 22658674]; SMARCA5 (BioGRID) [PMID 33961781]; SNHG3 (BioGRID) [PMID 28082392].
UTP23 interacts with SNRPA1 (BioGRID) [PMID 33961781]; SPOUT1 (BioGRID) [PMID 33961781]; SQSTM1 (BioGRID) [PMID 30581152]; SRPK2 (BioGRID) [PMID 33961781]; SRSF12 (BioGRID) [PMID 33961781]; SRSF3 (BioGRID) [PMID 33961781]; SRSF6 (BioGRID) [PMID 33961781]; STAU1 (BioGRID) [PMID 33961781]; STRBP (BioGRID) [PMID 33961781]; SURF6 (BioGRID) [PMID 33961781]; TCF4 (IntAct/BioGRID) [PMID 25416956]; TENT4B (BioGRID) [PMID 33961781]; TEPSIN (IntAct/BioGRID) [PMID 32296183]; TOE1 (BioGRID) [PMID 33961781]; TRAF2 (IntAct/BioGRID) [PMID 32296183]; TRIB3 (IntAct/BioGRID) [PMID 32296183]; TRIM23 (IntAct/BioGRID) [PMID 25416956]; TRIM26 (BioGRID) [PMID 33961781]; TRIM27 (IntAct/BioGRID) [PMID 25416956]; TRUB2 (BioGRID) [PMID 33961781]; TTF1 (BioGRID) [PMID 33961781]; UBTF (BioGRID) [PMID 33961781]; YBX1 (BioGRID) [PMID 33961781]; YBX2 (BioGRID) [PMID 33961781]; YBX3 (BioGRID) [PMID 33961781].
UTP23 interacts with ZBTB48 (IntAct/BioGRID) [PMID 28514442, 33961781]; ZC3H3 (BioGRID) [PMID 33961781]; ZC3HAV1 (BioGRID) [PMID 33961781]; ZCCHC9 (BioGRID) [PMID 33961781]; ZCRB1 (IntAct/BioGRID) [PMID 28514442, 33961781]; ZFR (BioGRID) [PMID 33961781]; ZNF184 (BioGRID) [PMID 33961781]; ZNF346 (BioGRID) [PMID 33961781]; ZNF512 (BioGRID) [PMID 33961781]; ZNF70 (BioGRID) [PMID 33961781]; ZNF777 (BioGRID) [PMID 33961781]; ZSCAN25 (BioGRID) [PMID 33961781].